Meniere's disease
Xenopus tropicalis, Alliance of Genome Resources disease annotations

A vestibular disease characterized by vertigo, low-pitched tinnitus and hearing loss.

Identifier: DOID:9849
Synonyms: auditory vertigo; auditory vertigos; Aural Vertigo; Meniere's Syndrome; Meniere disease; Menieres Disease
Parent terms: is a endolymphatic hydrops
Evidence codes: IEA electronic annotation

Associated genes (10):
- mhc1-uaa (major histocompatibility complex, class I, UA alpha chain): implicated via orthology, IEA based on HLA-B (Hsa)
- LOC100487834 (aquaporin-4): marker via orthology, IEA based on AQP4 (Hsa) | implicated via orthology, IEA based on AQP4 (Hsa)
- mthfr (methylenetetrahydrofolate reductase (NAD(P)H)): implicated via orthology, IEA based on MTHFR (Hsa)
- mhc2-dab (major histocompatibility complex, class II, DA beta): implicated via orthology, IEA based on HLA-DRB1 (Hsa)
- hsp70 (heat shock 70kDa protein): implicated via orthology, IEA based on HSPA1A (Hsa)
- ptpn22 (protein tyrosine phosphatase non-receptor type 22): implicated via orthology, IEA based on PTPN22 (Hsa)
- aqp4 (aquaporin 4): implicated via orthology, IEA based on AQP4 (Hsa) | marker via orthology, IEA based on AQP4 (Hsa)
- mhc1-uca (major histocompatibility complex, class 1, UC alpha chain): implicated via orthology, IEA based on HLA-B (Hsa)
- hspa1l (heat shock protein family A (Hsp70) member 1 like): implicated via orthology, IEA based on HSPA1A (Hsa)
- hspa1b (heat shock protein family A (Hsp70) member 1B): implicated via orthology, IEA based on HSPA1A (Hsa)
